Organism: Homo sapiens
Source: miEAA, miRTarBase mature

microRNAs (10):
- hsa-miR-192-5p
- hsa-miR-204-5p
- hsa-miR-211-5p
- hsa-miR-215-5p
- hsa-miR-3938
- hsa-miR-4666a-5p
- hsa-miR-4755-5p
- hsa-miR-5006-3p
- hsa-miR-623
- hsa-miR-6832-3p

microRNA set: WWC3
